Set: primary tooth development
Species: Homo sapiens
Database: Harmonizome dataset GAD Gene-Disease Associations
Description: disease cluster belonging to disease group developmental (Genetic Association Database)
Set type: disease
Association: gene-disease associations curated from genetic association studies
Measurement: genetic association by data aggregation from genome-wide association and other genetic association studies

Genes (8):
KCNJ2, HOXB2, HOXB1, RAD51B, HMGA2, MSRB3, EDA, IGF2BP1
